Relations of Homo sapiens CD101 in curated interaction databases, through Pathway Commons

CD101 interacts with FBXO2 (BioGRID) [PMID 33961781]; PUF60 (IntAct/HPRD) [PMID 16169070]; RIGI (BioGRID) [PMID 32513696]; SH3GL3 (IntAct/BioGRID/HPRD) [PMID 16169070]; SRSF5 (IntAct/BioGRID/HPRD) [PMID 16169070]; ST13 (IntAct/BioGRID/HPRD) [PMID 16169070].